Gene list: MP_ABNORMAL_CILIARY_BODY_MORPHOLOGY
Species: Mus musculus
Database: MSigDB 2026.2.Mm, Mammalian Phenotype Ontology
Description: any structural anomaly of the thickened portion of the vascular tunic, which lies between the choroid and the iris, and is made up of the ciliary muscle and the ciliary processes; the processes radiate from the ciliary muscle and give attachments to ligaments supporting the lens of the eye
Exact source: MP:0005099

Members (24):
Adamts10, Atf4, Col18a1, Col2a1, Cpap, Foxc1, Foxe3, Foxf2, Frem2, Gas1, Gpr143, Hps1, Lgr4, Lmx1b, Loxl1, Lyst, Mab21l1, Mitf, Nectin1, Nectin3, Otx1, Pxdn, Slc24a5, Spns2
